Organism: Gallus gallus
Source: Gene Ontology annotations
Aspect: biological process
Evidence codes: IBA biological aspect of ancestor; IEA electronic annotation; ISS sequence or structural similarity

Genes annotated directly (3):
- LFNG (LFNG O-fucosylpeptide 3-beta-N-acetylglucosaminyltransferase): involved in, ISS; IBA; IEA
- MFNG (MFNG O-fucosylpeptide 3-beta-N-acetylglucosaminyltransferase): involved in, IBA; IEA
- RFNG (RFNG O-fucosylpeptide 3-beta-N-acetylglucosaminyltransferase): involved in, IBA; IEA; ISS

Genes annotated directly: involved in, IEA (6):
- A0A8V0ZCF9
- ADAM10 (ADAM metallopeptidase domain 10)
- DLL1 (delta like canonical Notch ligand 1)
- DTX1 (deltex E3 ubiquitin ligase 1)
- PRAG1 (PEAK1 related, kinase-activating pseudokinase 1)
- TSPEAR (thrombospondin type laminin G domain and EAR repeats)

Genes annotated directly: involved in, IBA (5):
- GALNT11 (polypeptide N-acetylgalactosaminyltransferase 11)
- LLGL1 (LLGL1, scribble cell polarity complex component)
- LLGL2 (LLGL2, scribble cell polarity complex component)
- NEURL1 (neuralized E3 ubiquitin protein ligase 1)
- NLE1 (notchless homolog 1)

Further genes annotated to more specific terms (36):
AAK1 ARRDC1 BEND6 BMP2K CBFA2T2 CCN3 CCNC CDK3 CHAC1 DLK1 DLK2 DLL4 EPN2 GATA5 HES1 HEY1 HIF1AN IL6ST ITGB1BP1 JAG1 JAG2 LOC107051449 NEPRO PDCD10 POGLUT1
RECK RHBDF2 SRC TCIM TGFB2 TM2D1 TM2D2 TM2D3 TSPAN15 YAP1 ZMIZ1

GO term: regulation of Notch signaling pathway
Any process that modulates the frequency, rate or extent of the Notch signaling pathway.
Identifier: GO:0008593
Synonyms: regulation of N signaling pathway; regulation of N signalling pathway; regulation of Notch signalling pathway
Parent terms: is a regulation of signal transduction
Regulates: regulates Notch signaling pathway
Child terms with annotated genes: negative regulation of Notch signaling pathway (16); positive regulation of Notch signaling pathway (23)
